Relations of Homo sapiens SERPINF2 in curated interaction databases, through Pathway Commons

SERPINF2 interacts with AGPAT1 (BioGRID) [PMID 33961781]; ANKRD9 (BioGRID) [PMID 33961781]; BCAP31 (IntAct/BioGRID) [PMID 21988832]; CANX (BioGRID) [PMID 10671537]; CCR1 (BioGRID) [PMID 33961781]; CES2 (BioGRID) [PMID 33961781]; CFD (BioGRID/HPRD) [PMID 12080056]; CTRB1 (HPRD) [PMID 2456616]; DAPP1 (BioGRID) [PMID 33961781]; DEFA1 (HPRD) [PMID 7873202]; DEFA1B (HPRD) [PMID 7873202]; ELANE (BioGRID/HPRD) [PMID 2437112, 6980881]; F11 (HPRD) [PMID 8703832]; F13A1 (HPRD) [PMID 10958788]; FGA (HPRD) [PMID 14751930]; FN1 (BioGRID) [PMID 23750785]; HIBADH (BioGRID) [PMID 33961781]; KLK13 (BioGRID/HPRD) [PMID 14687906]; KLK2 (BioGRID/HPRD) [PMID 9428387]; KLK6 (HPRD) [PMID 12878203]; PLAT (BioGRID) [PMID 33961781]; PLAU (HPRD) [PMID 134998]; PLG (BioGRID/HPRD) [PMID 158022, 2437112]; POMGNT2 (BioGRID) [PMID 33961781]; PRSS1 (BioGRID/HPRD) [PMID 2437112, 9169621].
SERPINF2 interacts with RNASEH1 (BioGRID) [PMID 33961781]; SERPINB12 (HPRD) [PMID 11604408]; SLC22A4 (BioGRID) [PMID 33961781]; SSR1 (IntAct/BioGRID) [PMID 21988832]; STIM1 (BioGRID) [PMID 33961781]; TGM2 (HPRD) [PMID 10963790]; UBE2U (BioGRID) [PMID 33961781].